Alteromonas sp. LOR: curated Gene Ontology annotations
Source: UniProt-GOA
Evidence codes: EXP inferred from experiment

extracellular region (cellular component, GO:0005576)
- LOR_107 (Ulvan lyase, short isoform): located in, EXP PMID:26763234
